Organism: Homo sapiens
Source: Gene Ontology annotations
Aspect: cellular component
Evidence codes: ISS sequence or structural similarity

Genes annotated directly (1):
- CRHBP (corticotropin releasing hormone binding protein): located in, ISS

Further genes annotated to more specific terms (26):
- MAP1LC3A (microtubule associated protein 1 light chain 3 alpha)
- HLA-DRA (major histocompatibility complex, class II, DR alpha)
- PLA2G5 (phospholipase A2 group V)
- LAMP1
- ADAM8 (ADAM metallopeptidase domain 8)
- RAB30 (RAB30, member RAS oncogene family)
- CLN3 (CLN3 lysosomal/endosomal transmembrane protein, battenin)
- NCF2 (neutrophil cytosolic factor 2)
- LAMP2
- HLA-DRB3 (major histocompatibility complex, class II, DR beta 3)
- LRRK2 (leucine rich repeat kinase 2)
- HLA-DRB1 (major histocompatibility complex, class II, DR beta 1)
- GAA (alpha glucosidase)
- NCF1 (neutrophil cytosolic factor 1)
- NCF4 (neutrophil cytosolic factor 4)
- FTH1 (ferritin heavy chain 1)
- FTL (ferritin light chain)
- NCOA4 (nuclear receptor coactivator 4)
- STX17 (syntaxin 17)
- PIK3C3 (phosphatidylinositol 3-kinase catalytic subunit type 3)
- PLEKHM1 (pleckstrin homology and RUN domain containing M1)
- SQSTM1 (sequestosome 1)
- MPEG1 (macrophage expressed 1)
- C9orf72 (C9orf72-SMCR8 complex subunit)
- RAB39B (RAB39B, member RAS oncogene family)
- RAB39A (RAB39A, member RAS oncogene family)

GO term: secondary lysosome
Vacuole formed by the fusion of a lysosome with an organelle (autosome) or with a primary phagosome.
Identifier: GO:0005767
Parent terms: is a lysosome
Child terms with annotated genes: phagolysosome (7); autolysosome (20)
